Set: Propionic acidemia
Species: Homo sapiens
Database: Enrichr library Rare Diseases GeneRIF ARCHS4 Predictions
Set type: genes associated with a disease
Resource: https://www.ncbi.nlm.nih.gov/gene/about-generif

Genes (200):
A1BG A1CF ABCB11 ABCB4 ABCC2 ABCC6 ABCG5 ABCG8 ACOT12 ACOX2 ACSM2A ACSM2B ACSM5 ADH1A ADH4 ADH6 ADI1 AFM AFMID AGMAT AGT AGXT AGXT2 AHSG AKR1C4
ALB ALDH4A1 AMBP AMDHD1 ANG ANGPTL3 AOX1 APCS APOA2 APOA5 APOB APOC1 APOC2 APOC3 APOC4-APOC2 APOF APOH APOM ARG1 ARSL ASGR1 ASGR2 BAAT BHMT BHMT2
C2 C3 C3P1 C4A C4BPA C4B_2 C6 C8A C8B C9 CAPZA2 CFB CFH CFHR1 CFHR2 CFHR3 CFHR4 CFHR5 CFI CP CPB2 CPN1 CPN2 CRYAA CTD-2544L4.1
CYB5A CYP2B6 CYP2C8 CYP2C9 CYP2D6 CYP2E1 CYP4A11 CYP4A22 CYP8B1 DMGDH DPYS EHHADH EIF3M ESRRAP2 F10 F11 F12 F13B F2 F5 F7 F9 FGA FGB FGG
FGL1 FMO3 FMO5 FTCD G6PC1 GBP7 GCKR GJB1 GLYATL1 GPC3 GYS2 HAO1 HAO2 HGD HGFAC HNF4A HP HPD HPN HPR HPX HRG HSD17B6 HTR6 HYAL1
IGFBP1 INHBC ITIH1 ITIH2 ITIH3 ITIH4 KLB KNG1 LRG1 LRRC70 MAN2A1 MAT1A MBL2 MBLAC2 MCFD2 MLXIPL MST1 MST1P2 MTND4P20 N4BP2L1 OCM ORM1 ORM2 PAH PCSK6
PIPOX PLG PLGLB2 PLSCR4 PON1 PROC PRODH2 RAD17P1 RGN RP11-404G16.2 RP3-395C13.1 RP4-608O15.3 RP5-966M1.6 SAA4 SARDH SERPINA1 SERPINA10 SERPINA11 SERPINA4 SERPINA5 SERPINA7 SERPINC1 SERPIND1 SERPINF2 SHMT1
SLC10A1 SLC13A5 SLC22A1 SLC22A7 SLC25A47 SLC27A5 SLC2A2 SLC38A3 SLCO1B1 SMLR1 SULT2A1 TAT TDO2 TF TFR2 UGT1A1 UGT1A4 UGT1A9 UGT2B10 UGT2B15 UGT2B4 UGT2B7 UROC1 VTN ZSCAN1
